Organism: Xenopus tropicalis
Source: Alliance of Genome Resources disease annotations
Evidence codes: IEA electronic annotation

Associated genes (1):
- fdx2 (ferredoxin 1-like): implicated via orthology, IEA based on FDX2 (Hsa)

Disease: episodic mitochondrial myopathy with optic atrophy and reversible leukoencephalopathy
A multiple mitochondrial dysfunctions syndrome characterized by childhood onset of progressive muscle weakness and exercise intolerance, with episodic exacerbation, that has material basis in homozygous mutation in the FDX2 gene on chromosome 19p13. Additional more variable features include optic atrophy, reversible leukoencephalopathy, and later onset of a sensorimotor polyneuropathy.
Identifier: DOID:0070734
Synonyms: Episodic mitochondrial myopathy with or without optic atrophy and reversible leukoencephalopathy; MEOAL; MMDS8; Multiple mitochondrial dysfunctions syndrome 8
Parent terms: is a autosomal recessive disease; is a multiple mitochondrial dysfunctions syndrome; is a optic atrophy; is a mitochondrial myopathy; is a Leukoencephalopathies
